Phenotype: leg sensillum
Species: Drosophila melanogaster
Database: FlyBase phenotype annotations (phenotypic class, or the anatomical structure affected)
Description: Any sensillum (FBbt:00007152) that is part of some leg (FBbt:00004640).
Identifier: FBbt:00004246
Parent terms: is a adult thoracic sensillum; part of leg
Child terms with annotated genes: prothoracic leg sensillum (26); mesothoracic leg sensillum (25); metathoracic leg sensillum (14); leg taste bristle (2); leg mechanosensory bristle (23)

Genes whose perturbation gives this phenotype (11):
- frtz (fritz): frtz<unspecified> PMID:15654087
- osa (osa): osa<308> (somatic clone, increased number) PMID:11124806
- lqf (liquid facets): lqf<FDD9> (ectopic, heat sensitive) PMID:10725248
- ash1 (absent, small, or homeotic discs 1): ash1<R1288A> (adult stage, ectopic) PMID:29158494
- exd (extradenticle): exd<1> (ectopic) PMID:8582279; exd<EM5> (ectopic) PMID:8582279; exd<EM5> (ectopic, somatic clone) PMID:8582279; 1 more
- Metatarsi-irregular (Metatarsi irregular): Metatarsi-irregular<1>
- H (Hairless): H<P1>
- y (yellow): y<2ns> PMID:12111335
- dachs (dachs): dachs<GC13> PMID:16735478
- Gug (Grunge): Gug<35> (somatic clone) PMID:11874908; Gug<35> (cell non-autonomous, somatic clone) PMID:11874908
- N (Notch): N<55e11> (somatic clone) PMID:10357895

Further genes annotated to more specific terms (39):
- 5-SZ-3716
- Abd-B (Abdominal B)
- ac (achaete)
- amos (absent MD neurons and olfactory sensilla)
- Cdk8 (Cyclin-dependent kinase 8)
- ci (cubitus interruptus)
- crol (crooked legs)
- CycC (Cyclin C)
- en (engrailed)
- esc (extra sexcombs)
- fd96Ca (forkhead domain 96Ca)
- fu (fused)
- Hcf (Host cell factor)
- hh (hedgehog)
- hry (hairy)
- hth (homothorax)
- Ir56b (Ionotropic receptor 56b)
- KG01932
- kis (kismet)
- klu (klumpfuss)
- kto (kohtalo)
- l(1)63 (lethal (1) 63)
- Pc (Polycomb)
- ph-p (polyhomeotic proximal)
- Poxn (Pox neuro)
- prt (portabella)
- Psc (Posterior sex combs)
- ptc (patched)
- pyd (polychaetoid)
- sc (scute)
- sca (scabrous)
- Scr (Sex combs reduced)
- sgg (shaggy)
- shi (shibire)
- skd (skuld)
- tsh (teashirt)
- Ubx (Ultrabithorax)
- Vang (Van Gogh)
- wg (wingless)
